# postsynaptic density

Organism: Mus musculus
Source: miEAA, miRPathDB GO Cellular component mature

microRNAs (2):
- mmu-miR-3964
- mmu-miR-142a-5p
